ZAP70 (zeta chain of T cell receptor associated protein kinase 70)
Homo sapiens, KEA3, ARCHS4.coexp library

Content: genes co-expressed with the kinase across public RNA-seq samples

Co-expressed genes (300):
ABCA7, ABHD17A, ABTB1, ACAP1, ADAM8, ADCY7, ADGRE5, AKNA, ANKRD13D, APBB1IP, APOBR, ARAP1, ARHGAP25, ARHGAP27, ARHGAP30, ARHGAP4, ARHGAP45, ARHGAP9, ARHGDIB, ARHGEF1, ARHGEF18, ARRB2, ATG16L2, ATP2A3, ATP8B2,
B2M, BCL11B, BIN2, BTN3A1, BTN3A3, CARD11, CARMIL2, CASP8, CCDC69, CCDC88B, CCDC88C, CCND3, CD247, CD28, CD37, CD3D, CD3E, CD4, CD5, CD53, CD6, CD7, CD8A, CDC25B, CDC42SE1,
CEACAM3, CFP, CNN2, CORO1A, CORO7, COTL1, CSK, CSNK1G2, CTDSP1, CXCR1, CXCR2, CXCR4, CYBA, CYFIP2, CYTH1, CYTH4, CYTIP, DCAF15, DEF6, DENND1C, DENND2D, DENND4B, DGKZ, DNM2, DOCK2,
DOCK8, DOK2, DPEP2, EEIG1, EFHD2, EML3, ETS1, EVI2B, EVL, FAM193B, FAM53B, FAM78A, FCHO1, FCMR, FGD3, FGR, FLI1, FLOT2, FLT3LG, FMNL1, FPR1, FRAT1, FUT7, FYB1, FYN,
GIMAP1, GIMAP1-GIMAP5, GIMAP4, GIMAP5, GIMAP6, GIMAP7, GIMAP8, GLIPR2, GMIP, GNAI2, GPSM3, GRAP, GRK2, GRK6, GSDMD, GVINP1, GZMM, HAPLN3, HCLS1, HDAC10, HDAC7, HLA-A, HLA-B, HLA-C, HLA-E,
ICAM3, IFITM2, IKZF1, IL10RA, IL16, IL27RA, IL2RB, IL2RG, IL4R, IL7R, INPP5D, IRF1, IRF3, ITGA4, ITGAL, ITGB2, ITK, ITPKB, JADE2, JAML, KCNAB2, KIF21B, KLF13, KLF2, KLRF1,
KRT72, LAPTM5, LAT, LBH, LCK, LCP1, LCP2, LEF1, LENG8, LFNG, LILRB3, LIMD2, LIME1, LRCH4, LRRC25, LSP1, MAP3K3, MAP4K1, MFNG, MLLT6, MMP25, MOB3A, MSN, MYO1F, MYO1G,
NADK, NBEAL2, NFAM1, NKG7, NLRC3, NLRC5, NLRP1, NOP53, NUP210, P2RY8, PACS1, PARP10, PARVG, PBXIP1, PCED1B, PGGHG, PIK3CD, PIK3IP1, PIK3R5, PITPNM1, PLCB2, PPM1M, PPP1R18, PPP6R1, PREX1,
PRF1, PRKCH, PRKD2, PSD4, PSMB9, PSTPIP1, PTK2B, PTPN6, PTPRC, PTPRCAP, PVRIG, R3HDM4, RAB43, RAC2, RARA, RASA3, RASAL3, RASGRP1, RASGRP2, RASGRP4, RASSF5, RBL2, RBM38, RCSD1, RGS14,
RGS19, RHOG, RIN3, RIPOR2, RNF166, RNF44, RPS6KA1, S1PR4, SAP25, SASH3, SBNO2, SECTM1, SELL, SELPLG, SEMA4D, SEPTIN1, SEPTIN6, SEPTIN9, SETD1B, SF1, SH2D2A, SH3BP1, SHKBP1, SIGIRR, SIPA1,
SIT1, SLAMF6, SLC12A9, SMAP2, SPI1, SPN, SPOCK2, SSH2, STAT5B, STAT6, STK10, SUN2, SYTL1, TAGAP, TAP1, TAP2, TBC1D10C, TBX21, TCF7, TCIRG1, TEPSIN, TGFB1, TLE5, TMC6, TMC8,
TMEM259, TMEM63A, TNFRSF10C, TNFRSF14, TNFRSF1B, TRABD, TRAC, TRAF3IP3, TRANK1, TRBC1, TRBC2, TSPAN32, TXNIP, TYK2, UBASH3A, UNC13D, USP20, VASP, WAS, WIPF1, XPO6, YPEL3, ZBTB7B, ZDHHC18, ZNF276
